GO term: detoxification
Species: Drosophila melanogaster
Database: Gene Ontology annotations
Description: Any process that reduces or removes the toxicity of a toxic substance. These may include transport of the toxic substance away from sensitive areas and to compartments or complexes whose purpose is sequestration of the toxic substance.
Identifier: GO:0098754
Parent terms: is a biological_process; part of response to toxic substance
Child terms with annotated genes: toxin catabolic process (6); detoxification of nitrogen compound (2); detoxification of inorganic compound (20); detoxification of arsenic-containing substance (3); cellular detoxification (70)
Aspect: biological process
Evidence codes: IMP mutant phenotype

Genes annotated directly (4):
- CG11893 (uncharacterized protein): involved in, IMP PMID:36003262
- CG13658 (uncharacterized protein): involved in, IMP PMID:36003262
- CG13659 (uncharacterized protein): involved in, IMP PMID:36003262
- CG31300 (uncharacterized protein): involved in, IMP PMID:36003262

Further genes annotated to more specific terms (95):
ZnT35C, CG42331, Trxr2, MtnC, cysu, Clic, Duox, GstT1, ZnT41F, Cyp6g1, Gss2, Cyp6t1, Trxr1, Pxn, Irc, GstE10, GstO3, Srx, Cyp6v1, CG10211, MtnA, Zip99C, MtnB, Ccs, GstD11,
GstO1, CG33177, Rsod, GstS1, Prx2, glob1, Fdh, Gclm, D2hgdh, Zip42C.2, se, SelT, GstO2, Pxt, CG33178, Cat, ZnT63C, GstT4, Catsup, Prx3, DJ-1alpha, GstD8, CG4511, Sesn, Pxd,
tzn, Ugt35B1, Cyp6w1, Cyp6t3, Zip89B, Prx5, GstD2, Marc, Gss1, Sod1, Dld, Prx6a, Sod2, Hmt-1, GstT3, Prx1, MtnF, ZnT33D, GstT2, Prx6b, GstE6, CatB, GstD1, ZnT86D, Prx6c,
Zip42C.1, CG12896, Gtpx, MtnE, CG4390, ZnT77C, Fer1HCH, Zip71B, Gpxl, GstE7, cd, CG4009, MtnD, Fer2LCH, Cyp6g2, Glo1, dj-1beta, Prx4, Mgstl, Sod3
